GO Molecular Function Annotations 2025
Organism: Homo sapiens
Source: Harmonizome
curated annotations of genes with molecular functions

COIL, ISG20, PRPF8, SF3B3, SNRPA1 (U2 snRNA binding; Interacting selectively and non-covalently with the U2 small nuclear RNA (U2 snRNA). (Gene Ontology, GO_0030620))
C9orf78, EFTUD2, PRPF8 (U5 snRNA binding; Interacting selectively and non-covalently with the U5 small nuclear RNA (U5 snRNA). (Gene Ontology, GO_0030623))
HSP90AA1, HSP90AB1, PDE2A, SRP72, STUB1 (TPR domain binding; Interacting selectively and non-covalently with a tetratricopeptide repeat (TPR) domain of a protein, the consensus sequence of which is defined by a pattern of small and large hydrophobic amino acids and a structure composed of helices. (Gene Ontology, GO_0030911))
COLEC12, ENG, GALK1, LGALS9 (galactose binding; Interacting selectively and non-covalently with the aldohexose galactose (galacto-hexose), a common constituent of many oligo- and polysaccharides. (Gene Ontology, GO_0005534))
BLM, POT1, RECQL4, WRN (telomeric D-loop binding)
CCT6A, CDC5L, DDB1, USP47 (WD40-repeat domain binding; Interacting selectively and non-covalently with a WD40 repeat domain of a protein. The WD40 repeat is a short structural motif of approximately 40 amino acids, often terminating in a tryptophan-aspartic acid (W-D) dipeptide. Several of these repeats are combined to form a type of protein domain called the WD domain. (Gene Ontology, GO_0071987))
MSH2, MSH3 (dinucleotide repeat insertion binding; Interacting selectively and non-covalently with double-stranded DNA containing a dinucleotide repeat insertion or a deletion resulting in unpaired dinucleotide repeats. (Gene Ontology, GO_0032181))
PGM1, PGM2, PGM5 (phosphoglucomutase activity; Catalysis of the reaction: alpha-D-glucose 1-phosphate = alpha-D-glucose 6-phosphate. (Gene Ontology, GO_0004614))
ACTN2, MYOZ1, MYOZ2, MYOZ3, TCAP (FATZ binding; Interacting selectively and non-covalently with a member of the FATZ family of proteins, filamin-, actinin-, and telethonin-binding proteins of the Z-disc of striated muscle. FATZ proteins are located in the Z-disc of the sarcomere and are involved in a complex network of interactions with other Z-band components. (Gene Ontology, GO_0051373))
FAN1, WRN (flap-structured DNA binding; Interacting selectively and non-covalently with a flap structure in DNA. A DNA flap structure is one in which a single-stranded length of DNA or RNA protrudes from a double-stranded DNA molecule. (Gene Ontology, GO_0070336))
AGO2, EIF3D, EIF4E, EIF4E2 (mRNA cap binding)
NHEJ1, XRCC5, XRCC6 (DNA end binding)
HLA-F, SEC14L2, SEC14L3, TAPBP (TAP1 binding; Interacting selectively and non-covalently with the TAP1 subunit of TAP (transporter associated with antigen processing) protein. (Gene Ontology, GO_0046978))
CENPB, CENPC, KIF2C, ZW10 (centromeric DNA binding; Interacting selectively and non-covalently with a centromere, a region of chromosome where the spindle fibers attach during mitosis and meiosis. (Gene Ontology, GO_0019237))
BPY2 (HECT domain binding)
PIN4, SNAPC3 (bent DNA binding)
MSH2, MSH6 (single thymine insertion binding; Interacting selectively and non-covalently with double-stranded DNA containing a single thymine insertion or a deletion that results in an unpaired thymine. (Gene Ontology, GO_0032143))
BHLHE40, BHLHE41, CREBBP, KDM1A (MRF binding; Interacting selectively and non-covalently with Myogenic Regulatory Factor (MRF), a member of the basic Helix-Loop-Helix (bHLH) superfamily of transcription factors. (Gene Ontology, GO_0043426))
CAPN7, CHMP1B, IST1 (MIT domain binding; Interacting selectively and non-covalently with the MIT domain of a protein. The MIT domain is found in vacuolar sorting proteins, spastin (probable ATPase involved in the assembly or function of nuclear protein complexes), and a sorting nexin, which may play a role in intracellular trafficking. (Gene Ontology, GO_0090541))
BLM, POT1, RAD51AP1, RECQL4, WRN (D-loop DNA binding)
CAVIN1 (rRNA primary transcript binding; Interacting selectively and non-covalently with an unprocessed ribosomal RNA transcript. (Gene Ontology, GO_0042134))
HLA-F, SEC14L2, TAPBP (TAP2 binding; Interacting selectively and non-covalently with the TAP2 subunit of TAP (transporter associated with antigen processing) protein. (Gene Ontology, GO_0046979))
DDX11, DHX9 (triplex DNA binding)
HNRNPA2B1, POLR1A, POT1, RAD50, STN1 (sequence-specific single stranded DNA binding)
IFNAR1, IFNAR2, KLHL20 (interferon binding; Interacting selectively and non-covalently with an interferon, a protein produced by the immune systems of many animals in response to a challenge by a foreign agent. (Gene Ontology, GO_0019961))
PPOX (oxygen-dependent protoporphyrinogen oxidase activity; Catalysis of the reaction: 3 O(2) + protoporphyrinogen IX = 3 H(2)O(2) + protoporphyrin IX. (Gene Ontology, GO_0004729))
C3 (C5a anaphylatoxin chemotactic receptor binding; Interacting selectively and non-covalently with a C5a anaphylatoxin chemotactic receptor. (Gene Ontology, GO_0031714))
PTPMT1 (phosphatidylglycerophosphatase activity; Catalysis of the reaction: phosphatidylglycerophosphate + H2O = phosphatidylglycerol + phosphate. (Gene Ontology, GO_0008962))
NPL (N-acetylneuraminate lyase activity; Catalysis of the reaction: N-acetylneuraminate = N-acetyl-D-mannosamine + pyruvate. (Gene Ontology, GO_0008747))
ABCE1, TMBIM6 (endoribonuclease inhibitor activity; Stops, prevents or reduces the activity of an endoribonuclease, any enzyme that catalyzes the hydrolysis of ester linkages within ribonucleic acid by creating internal breaks. (Gene Ontology, GO_0060698))
